Organism: Mus musculus
Source: Enrichr library ChEA 2022
Set type: target genes near binding peaks of a transcription factor in ChIP experiments
Resource: https://maayanlab.cloud/chea3/

Genes (1748):
Ttc8, Arhgef17, Plxna2, Dgkh, Nedd4l, Npnt, Edem1, Etv5, Casq2, Abca5, Scn7a, Adamts12, Magi3, Sik3, Mamld1, Pla2r1, Pde11a, Nsmce1, Nfyc, Sec14l2, Appbp2, Mrps35, Cdc27, Npffr1, Ppm1e,
Pkn2, Kpnb1, Txnrd1, Rabgap1l, Cyp7a1, Chchd3, Phactr4, Slc24a3, Cul5, Gjb3, Rpn1, Ablim2, Tgm5, Stim1, Idh2, Lin54, Uvrag, Hmcn2, Pou2f1, Cisd2, Blvrb, Zmynd11, Cep164, Slc44a5, Rnf181,
Maged1, Elmo1, Rbfox1, Jazf1, Tmem60, Tnip1, Crk, Pebp4, Atp8b4, Ppt1, Parp1, Ifnar1, Smarca4, Cnot1, Tns3, Ccdc92, Spg7, Igf2r, Ypel2, Eml5, Cdk7, Uxs1, Upp2, Scml4, Fermt2,
Apbb2, Cyp2w1, Erp29, Cdc40, Slc12a8, Gpr87, Pdk4, Myzap, Snx30, Strap, Eif3b, Dppa4, Tex14, Arsi, Dlgap4, Ubr3, Fmn1, Hcrtr2, Col4a3, Cnot2, Myom1, Dhx37, Gse1, Wipf3, Ccl11,
Raf1, Cdc42se2, Syvn1, Hace1, Kcnn2, Cdh13, Ndufb7, Lama3, Mtx2, Cgn, Prkce, Pcsk2, Fto, Slc5a11, Mms19, Tnpo1, Dhx40, Adra1b, Lhx4, Ttc19, Sdc4, Nbn, Usp7, Eif4ebp2, Adamts3,
Arhgap26, Ank3, Rbm20, Tmed2, Spata4, Mapk1ip1l, Usp37, Jak2, Gcnt1, Bahcc1, Spats2, Pfdn2, Rnf152, Ywhab, Syn3, Nfs1, Tcf20, Bcl7c, Fam178b, Nmt2, Filip1, Rufy3, Mtch2, Mthfd1, Coq3,
Galnt14, Mcph1, Ppp2r5a, Plekhh2, Notch2, Fgd4, Tgfbr3, Mtpap, Dtd1, Etv6, Ppara, Strada, Mapk4, Tbl1xr1, Rap1gap2, Syt14, Ppp2r5c, Edem2, Bend7, Kat2b, Ptpra, Dcbld2, Pigu, Ranbp3l, Nav3,
Cdh26, Ror2, Rora, Tyw3, Phf7, Elavl2, Socs2, Smarcad1, Tada2a, Bcl2l1, Zswim7, Lama1, Amotl1, Sfpq, Npas1, Stard8, Nr2f2, Pah, Fuca1, Sorl1, Prkaa2, Nrf1, Lrrc8d, Grxcr1, Cotl1, Med7,
Parvb, Dok7, Grin2a, Armc8, Chn1, Pcdh10, Itpr1, Cdc23, Chd9, Bard1, Srpk2, Ect2, Prickle1, Got1, Acsl5, Med21, Pik3cb, Cspp1, Siah2, Ajap1, Tbc1d22a, Htra3, Abca6, Dlst, Znrf1,
Myrip, Msh4, Slmap, Srebf2, Fbn2, Sbk1, Cep350, Tspan15, Hoxd1, Insl5, Pnma2, Crygs, Oca2, Mgat5, Arid5b, Zcchc7, Gas7, Mnat1, Agl, Spen, Racgap1, Macrod2, Kif13a, Ing3, Sec14l5,
Zcchc3, Bmper, Nfxl1, Sh3rf2, G3bp2, Arhgap44, Tns4, Rwdd3, Tmem132d, Insr, Nup93, Ssh1, Clic4, Gclc, Pitpnm2, Susd5, Hs6st3, Astn2, Atp8a1, Fat3, Intu, Zbtb38, Spop, Dnmt1, Prss36,
Magi1, Kcnk12, Tmem71, Egfr, Tshz1, Cdca7, Nr1h4, Kifap3, Tln2, Amotl2, Fbxo38, Bag5, Stra6, Plekha2, Dpysl5, Tbca, Fras1, Fabp12, Ttc21b, Ankrd40, Elf2, Fggy, Ky, Trim71, Dync2li1,
Trim59, Adcy10, Bok, Cd101, Sertad4, Tinagl1, Sel1l, Arpp21, Anapc1, Gramd1b, Leng1, Pcca, Ubr5, Pnpla1, Ctnnd1, Abtb2, Chd2, Serinc3, Cog3, Ptpn14, Slco2b1, Nudt19, Cdk14, Nrg2, Kif5c,
Cdh2, Lrrc1, Pafah2, Slc11a2, Itga1, Gpc6, Adhfe1, Ccdc60, Zc3hav1l, Tspan3, Plagl1, Rbms3, Pld1, Fam110b, Lsamp, Atg4c, Rapgef2, Ckap2l, Lmo2, Usp31, Fbxo4, Nlk, Gnb2, Ppef2, Syde2,
Prpf18, Cadm1, Blnk, Gata4, Drc2, Ppic, Cachd1, Ralgps1, Aldh7a1, Arpc5l, Bbs9, Chrm3, Gk5, Tbc1d4, Rassf3, Rbfa, Lpp, Arhgap24, Chst3, Trim2, Myo10, Slc30a8, Rabif, Fam151b, Uck2,
Hsdl2, Yars2, Rapgef4, Cabin1, Fndc3b, Dapl1, Fank1, Srcin1, Adcy2, Ap2b1, C8b, Wdr76, Shisa6, Arrdc1, Cdkl4, Shc3, Naca, Rhod, Brd3, Cobll1, Mrpl48, Zswim6, Ankrd10, Wwc1, Msx2,
Arrdc3, Plekhg2, Lrp1b, Acad9, Nags, Mrps27, Rcsd1, Hdac9, Map3k2, Smchd1, Sez6, Tubgcp3, Ss18l1, Auts2, Cacna2d3, Cadps, Anks1b, Tmem59, Gpsm2, Cdyl, Slc7a8, Cdk17, Vps8, Arl15, Pde4b,
Esco1, Gabrb2, Nrp2, Aicda, Lama4, Sh3d19, Lrch1, Med27, Slc12a5, Nek5, Whamm, F5, Snrnp48, B3galnt1, Slc6a6, Ttc28, Dock5, Topbp1, Nyx, Cacna1a, Actn1, Clpb, Parp4, Cass4, Oit3,
Lpcat1, Kcnma1, Rims2, Erg, Fgfr4, Hopx, Ddx4, Phkb, Dixdc1, Myo1e, Prss48, Plcb1, Crls1, Usp29, Wdr47, Pank2, Adam12, Greb1, Gab2, Dhfr, Col5a2, Tmem62, Pde3a, Nos1ap, Prdm13,
Farp1, Foxm1, Alkbh3, Srsf1, Mmp10, Atp8a2, Memo1, Pknox1, Wdr72, Fxr2, Erbb4, Fig4, Plcb4, Xpot, Afg3l2, Plekhh1, Ints4, Mycbp2, Xpr1, Hoxb9, Id2, Ube2g2, Inpp5f, Rnf24, Zic2,
Stard5, Alg6, Stt3b, Yif1b, Ccdc66, Chat, Carf, Fnbp1, Wnt16, Grm8, Fat1, Efcab6, Dmrtb1, Pik3c3, S100a11, Eri3, Clvs1, Phlpp1, Atg10, Ywhae, Ints3, Rab19, Mrpl22, Usp11, Dcaf7,
Tpx2, Tmem41a, Prkcb, Fgfr2, Reep1, Mark1, Agfg1, Syt4, Rps6kb1, Fez2, Dock1, Prss16, Mkrn1, Hipk3, Nvl, Gde1, Uggt2, Dab1, Pigb, Ino80, Sox5, Tomm20l, Ndufa5, Limch1, Ccnf,
Mta2, Acaca, Celf2, Map4k5, Grsf1, Tdrd1, Twf1, Rad18, Ninj2, Fbxl12, Tm9sf4, Ank2, Rasa2, Cyp19a1, Cdk20, Hk1, Lepr, Arhgap39, Ryr1, Stk32c, Fam193a, Fgf16, Neurog2, Shisa9, Lsm11,
Rph3a, Nt5dc3, Padi3, Mynn, Fam161b, Cald1, Unkl, Arfip1, Apba1, Rbm14, E2f7, Ddx5, Dot1l, Panx3, Myl12b, Lrrc20, Slit3, Acap2, Pfkfb2, Fry, Stox1, Ttbk1, Clstn2, Adnp, Map4k4,
Bcas3, Rbfox2, Cnksr1, Rbm17, St14, Prr3, Pcnt, Grip1, Sez6l, Pccb, Mlc1, Ubac2, Ak2, Raly, Grm3, Nme7, Dpt, Tmtc3, Il17rd, Secisbp2l, Rarb, Ascc2, Lrrc43, Abl1, Ddo,
Trpm1, Mkx, Ttc23, Klkb1, Lrig1, Itgb6, Ttc33, Cep250, Ppih, Zcchc9, Dip2b, Irak2, Ndufa10, Irf2, Myh9, Calhm1, Skor2, Dbr1, Rps6ka5, Card11, Gatad2a, Chaf1b, Atad2, Otud5, Lyst,
Nubpl, L1td1, Stk4, Kctd1, Baz2b, Fnbp4, Abcb8, Drg1, Col19a1, Eif3h, Esrrg, Ipo11, Opa1, Ralgapb, Igf2bp1, Ccdc3, Ubxn2a, Arih2, Mmp17, Srsf5, Psmb7, Eml6, Iqgap2, Pcsk5, Tmx4,
Fbxo9, Slc35d1, Nxn, Arsb, Btaf1, Bhlhe41, Abcc9, Hipk2, Slc45a1, Tox3, Fzd3, Cdh20, Hhipl1, Psmd14, Kcna5, Adamtsl4, Tmem98, Tmem128, Zfc3h1, Bmp8a, Wasf1, Jak1, Slc25a13, Pi4k2b, Myadm,
Ube2l6, Nit2, Hdac3, Rfwd3, Me2, Tcfl5, Znrf3, Cdh3, Rmnd5b, Pi16, Emb, Rnf13, Rpf1, Fars2, Sord, Nup85, Atxn7l3b, Efcab5, Ctsk, Cacna2d1, Slc25a16, Stk10, Cpz, Sprr1a, Sorcs2,
Cacna1c, Asxl3, Pik3c2g, St6galnac5, Inpp4a, Rras2, Dusp3, Gria3, Prtg, Trim37, Cyb5r4, Tcp11l1, Nde1, Ccdc88a, Ier3ip1, Ube4b, Eif4g3, Zbbx, Msrb3, Ankrd33b, Dtna, Dnajc8, Junb, Dcun1d2, Igfbp5,
Rsrc1, Ikzf2, Golga7, Clybl, Clrn2, Vgll4, Dbx2, Mmaa, Kcnab1, Eps15, Sigirr, Ccdc15, Stim2, Plbd1, Ptprm, Tm9sf1, Trpc5, Kdm2a, Shmt1, Galnt1, Gas2l3, Tmem70, Xpo6, Ppa2, Cdh22,
Ednrb, Mybpc2, Lnx2, Baz2a, Chd6, Ano6, F11r, Phlda2, Crtac1, C2cd2l, Rpl17, Tanc1, Cast, Tnrc18, Atn1, Ormdl1, Frmd4b, Sipa1l3, St6galnac3, Sp9, Prrg2, Rtn1, Mccc2, Cd247, Igsf21,
Mfsd11, Sh3pxd2a, Efs, Rftn1, Tuba1c, Ndfip1, Il12rb2, Acsl3, Rif1, Mras, Gli2, Pepd, Ets2, Ulk4, Cttnbp2nl, Dip2c, Sema5a, Lsm12, Phactr2, Ppfia2, Scnn1g, Slc44a2, Lyn, Rnf187, Atp2b2,
Txlna, Gas1, Rps9, Tmem132b, Dab2, Polr3e, Swap70, Npas3, Tjp2, Csgalnact1, Pecam1, Nudcd3, Dstyk, Slc25a28, Prkd1, Mfsd1, Rabep2, Wdr44, Sh3rf3, Evi5, Nxph1, Nipsnap3b, Abca4, Sec23a, Spata13,
Hmg20a, Myb, Trrap, Arid1b, Aplf, Glg1, Bsg, Ppil1, Hspa4, Zfp1, Napg, Atp6v0a2, Fkbp2, Snap29, Anxa7, Ctnna3, Ism1, Rasgrf1, Rgs6, Igf2bp3, Cr1l, Kif24, Fam133b, Rnf10, Epha4,
Src, Lcn8, Scyl3, Tmem65, Alg14, Ebf3, Crtc3, Clnk, Rwdd1, Rnf44, Fam107b, Hoxd3, Fbxo7, Aifm2, Polr2g, Fam20a, Fancc, Exoc5, Ikbkg, Grin2b, Fam135b, Slc35c1, Cdca4, Phldb3, Upf2,
Flywch1, Smap2, Gng7, Kremen1, Foxn3, Kbtbd11, Sox6, Mib2, Itfg1, Ehd4, Zfhx3, Hmox1, Negr1, Ryr2, Twsg1, Clca2, Ptprg, Rab3b, Chst8, Veph1, Myo3b, Ncor1, Atp10b, Sh3bgrl2, Bicc1,
Upf3b, Morc3, Actl6a, Lrp2, Rela, Pdzrn3, Fmnl2, Sox7, Tas1r2, Gmds, Isg20l2, Fubp3, Ankrd26, Med12, Zfat, Palld, Cdkal1, Dnmbp, Kcnk10, Frmd4a, Ppip5k1, Aff3, D2hgdh, Sntb1, Sgce,
Ccdc30, Slc16a14, Jarid2, Camk1d, Rab14, Ppfibp1, Slc15a5, Tdrd3, Gmfb, Nmnat3, Sirt4, Entpd5, Sufu, Itgb4, Cdh23, Bckdhb, Rbm25, Gls, Gls2, Cubn, Aven, Mbnl2, Bmp1, Slc25a3, Itpr2, Cep72,
Tead1, Casp7, Fat4, Tmem108, Kif1b, Acacb, Zhx3, Sec62, Dennd4c, Nckap5, Pacrg, Dpp8, Col22a1, Ino80d, Glb1, Pdcd6, Snx4, Sncaip, Rnf125, Kif18a, Atl1, Slc2a13, Gatc, Atrnl1, Cpne9,
Stk24, Tm9sf2, Tmeff1, Dpysl2, Ubash3b, Pde7b, Moxd1, Hapln2, Trappc5, Mast4, Plekhg1, Lrguk, Ankar, Ube2k, Slc23a2, Grpel1, Iqub, Nktr, Pla2g7, Krt18, Map3k9, Exosc8, Ppargc1b, Mrpl45, Nsf,
Fgd3, Ctbp2, Ube2o, Hdac8, Chsy3, Cdk5rap2, Rlbp1, Gpc3, Reck, Cdkn2aip, Fbxl13, Cct5, Zbtb16, P2rx7, Epas1, Trim9, Dll4, Palm3, Nrg4, Bbs2, Scyl2, Frmd5, Klhl24, Trpm4, Nme4,
Cdk19, Pik3r1, Gcnt2, Cog5, Atxn7l1, Ralgapa1, Jkamp, Mapre2, Bzw2, Sh3bp1, Ntm, Prnd, Ust, Exoc2, Mthfd2, Rai14, Tshz2, Acadsb, Pnrc1, Actr2, Dcaf12, Oas2, Osbpl10, Letm1, Nek1,
Riok1, Impg2, Rpl37a, Usp22, Diras2, Zfyve1, Cpxm2, Tti1, L3mbtl4, Pard3b, Hus1, Slc22a5, Rtn4ip1, Smap1, Mxi1, Erbb2, Mmp3, Ubtd2, Ldb1, Sgms2, Fam78b, Lmo7, Tacc1, Lrrc14, Htra1,
Deptor, Hnf1b, Dennd5b, Prkar2b, Vps25, Stat4, Fbn1, Stc1, Crlf2, Pde4d, Prrc2b, Runx2, Man1c1, Pld3, Zrsr2, Ap1s3, Dysf, Wasl, Slc25a12, Map2k6, Osbp, Meis2, Ak5, Pacsin2, Trim27,
Taf5, Tnfaip8, Spock1, Aadacl3, Ctr9, Ctnna1, Ift140, Gdf6, Gorasp2, Insm2, Lpgat1, Znfx1, Ston2, Rab8a, Jph1, Rbpms, Wipf2, Gpr45, Slc38a4, Prom1, Arhgap22, Cirsr, Csnk1a1, Rtn2, Copa,
Col15a1, Spred2, Rnf144b, Glt8d2, Strn, Ebf1, Chrac1, Casr, Capn11, Ahctf1, Flnb, Mark3, Mapk14, Slc6a5, Fkbp5, Rnf111, Smoc2, Faf1, Rbm45, Frem2, Rcc1, Arg1, Mlf2, Rtf1, Nos1,
Poc1b, Adamts18, Gla, Clip4, Pdik1l, Slc1a3, Kl, Creb3l2, Stra8, Dnajc5b, Coq5, Hint1, Patl2, Fkbp9, Tmem163, Ptpn9, Radil, Dlgap2, Prdm2, Ttc4, Gle1, Kntc1, Dnajc16, Odf2, Sdc3,
Mlst8, Hpse2, Hmgxb3, Nsmce2, Ksr2, Mphosph8, Wdr91, Adipor1, Il31ra, Plk4, Sf3b1, Fam163a, Ak7, Rnd3, Ptprt, Dock4, Dclk1, Apc, Pi4ka, Lrch3, Eif4h, Acan, Zmym6, Atxn1, Ptk2,
Eif3j1, Galnt7, Ccdc117, Tiam1, Ap4s1, Mbp, Agpat5, Il6st, Sestd1, Dmpk, Ndufa6, Ulk2, Dok5, Pcdh15, Myo1d, Kif16b, Commd7, Med15, Ctnnal1, Tram2, Cldn12, Drc8, Gulp1, Dgke, Cep152,
Exoc6b, Tox, Uncx, Pcid2, Wdr7, Tec, Isx, Slc30a9, Slc38a12, Cdkl3, Snapc3, Atg14, Ankdd1b, Frmd3, Dnm3, Glrx, Hp1bp3, Pank3, Fbxw10, Stat5b, Fgf9, Zfp64, Setx, Epb41l1, Ube2j1,
Slc38a9, Daam1, Cacng8, Ankrd55, Comp, Cept1, Lonp2, Qpct, Esrrb, Rnf14, Zscan29, Gpr157, Sertad2, Zscan12, Ttll5, Tmed10, Rasgrf2, Agfg2, Tpo, Jmjd4, Arap2, Zfand3, Pttg1ip, Hspbp1, Ankrd44,
Tspan18, Dlgap1, Map2k4, Hcn1, S100a6, Acbd6, Wdr25, Ube2e2, Atf3, Eif4ebp1, Iqschfp, Crebl2, Mdm4, Lmx1b, Ensa, Kirrel3, Abl2, Sptlc1, Prdm1, Macf1, Plekha5, Numb, Kank1, Myh14, Secisbp2,
Ppm1d, Fancl, Mdc1, Lss, Atp6v0a4, Phax, Uba52, Clip1, Klhdc10, Cutc, Crlf3, Sft2d2, Ext2, Myom3, Mpdz, Igsf3, Akap12, Sgms1, Gpx4, Sdk1, Arid1a, Enox1, Appl1, Aggf1, Sema6d,
Elmod1, Pde10a, Pdzrn4, Ppp1r12b, Foxp1, Syt12, Sfmbt2, Klhl29, Nr5a2, Anln, Lhx5, Aplp2, Zbtb49, Pla1a, Ocrl, Cps1, Ptpn13, Nme6, Fam13c, Trank1, Pcdh8, Ak8, Fstl1, Epb41l2, Myct1,
Mtdh, Klhl22, Spg11, Kidins220, Epb41l3, Tbxas1, Drosha, Tasp1, Ccdc138, Ppp1r1c, Asah1, Rnase10, Nucb2, Maml1, Ccdc69, Hsd17b4, Itga6, Azin1, Chst12, Arhgap15, Sh3pxd2b, Peli1, Ccng2, Lgmn, Arhgef3,
Kcnip1, Smarca2, Wdr11, Traf3ip3, Dock9, Yeats2, Alkbh2, Mtap, Nufip2, Ncoa3, Nup107, Kif14, Nrxn3, Plekha7, Nsun4, Camta1, Dpy19l1, Akap6, Micall1, Dnm1l, Sgcd, Ripply2, Sys1, Usp15, Nrip1,
Pdss2, Gtf3c2, Cacna1d, Golga3, Raver2, Kcmf1, Fbxo36, Vps13c, Atf2, Morn4, Mto1, Sec22a, Agap1, Hs2st1, Cxcl1, Nudt15, Slc3a1, Smad2, Fastkd1, Grin3a, Adarb1, Nup155, Itga9, Hdgf, Pdzd2,
Saal1, Pip5k1b, Tnik, Sbf1, Usp38, Tcf7l2, Hip1, Grin1, Cnnm2, Plxna4, Cacnb4, Vcp, Sae1, Afap1, Runx1, Pde4c, Shroom3, Pde4dip, Ptch1, Capn7, Acbd5, Tmem145, Ylpm1, Urgcp, Flt1,
Otx1, Cul4a, Ccnd3, Gpam, Srp9, Afap1l1, Slco3a1, Lyrm4, Hadh, Actr1a, Amph, Nf2, Laptm4b, Fcho2, Ctdspl, Erich1, Cdnf, Wdr64, Cdc16, Enc1, Por, Lypd6, Eya1, Tax1bp1, Slc41a2,
Ube2g1, Eif4e, Lmnb1, Pms1, Cog8, Nceh1, Snx8, Col4a4, L2hgdh, Tsga10, Ddah1, Gca, Zc3h12b, Cd320, Plekhm3, Tead4, Fam151a, Ehd1, Stil, Colec11, Ttll1, Sacm1l, Birc6, Slc16a7, Fryl,
Casp8, Xpo5, Tnn, Ccdc91, Dctd, Dcaf10, Exph5, Pou2af1, Arhgap21, Flrt3, Fhod3, Gtf2ird1, Llgl2, Fhod1, Golph3, Asnsd1, Cdkn2a, Mapkapk3, Epn2, Lpar3, Pde8a, Bcar3, Upf3a, Nt5c2, Galntl6,
Gne, Skap1, Ncoa5, Abca3, Exoc4, Mamdc2, Glis3, Chgb, Arhgef10l, Snai2, Sacs, Abcb9, Foxj3, Ubash3a, Ddx19b, Sgk1, Mical3, Cfi, Upf1, Pkp4, Dnal1, Scgn, Pdxdc1, Megf11, Pitpnb,
Psph, Usp46, Opn5, Mcm9, Pgm2, Col23a1, Scrn3, Elac2, Unc5cl, Col13a1, Frmpd1, Sp1, Rusc2, Pou6f2, Lca5l, Pcsk6, Ppp4r1, Fpgs, Thsd4, Pm20d2, Hs3st1, Wrnip1, Tmcc3, Sh3gl3, Paip1,
Cnih3, Oprd1, Senp7, Ssbp2, Padi1, Nr3c2, Cenpw, Hscb, Snx29, Stard13, Nsun6, Syne2, Nav2, Hic2, Tbck, Ndufaf2, Bend3, Ano1, Maml3, Chtf8, Gapdhs, Trim54, Padi6, Rere, Commd1,
Lmnb2, Mapt, Traf3ip2, Ndufc1, Htr3a, Tpst2, Xkr4, Nop58, Pcgf5, Ncapd3, Pan3, Ranbp17, Cdh4, Uevld, Adk, Fntb, Ptprj, Hsf2bp, Mov10l1, Mast2, Tcf4, Osbpl9, Add3, Rreb1, Pcnp,
Tmed5, Prc1, Letm2, Fastkd3, Tmem38b, Minpp1, Wnt5b, Dnajc24, Smad5, Zfp42, Fgf20, Art3, Gnpda2, Opcml, Khdrbs1, Tmem17, Rffl, Rbm7, Map2k1, Lrba, Jam2, Sephs1, Hydin, Fbxo34, Esr2,
Pag1, Pdgfb, Inpp1, Ptprk, Oscp1, Fjx1, Tubg2, Cacna1e, Ahnak, Ppat, Mllt10, Fbxl20, Rbms1, Prkci, Lgr6, Slc2a12, Hmgn3, Ttc29, Snapc1, Nus1, Crkl, Srbd1, Sil1, Plcl2, Agtpbp1,
Ctnnd2, Abcc2, Chst11, Kcna6, Ip6k1, Pde7a, Eif4b, Agrn, Usp53, Man2a1, Syt17, Myo16, Fzd8, Alpk2, Sec24c, Sipa1l2, Cdk15, Nfic, Fbxo24, Dync1i2, Rnft2, Matr3, Mrpl49, Taf3, Rapgef1,
Lcmt1, Pcsk4, Traf3, Ralgps2, Pkhd1, Pstpip1, Pbx1, Pdlim1, Zmynd8, Hira, Pcsk1n, Tecta, Slc35f1, Dstn, Dennd1a, Dcun1d4, Sec61a2, Atp10d, Atic, Grem2, Tbc1d14

Gene set: TEAD4 22529382 ChIP-Seq TROPHECTODERM Mouse
Study: PMID:22529382
